meiotic recombination checkpoint signaling (GO:0051598)
Mus musculus, miEAA, GO Annotations indirect mature

microRNAs (9):
mmu-miR-3089-5p, mmu-miR-10a-5p, mmu-miR-665-3p, mmu-miR-804, mmu-miR-706, mmu-miR-3082-5p, mmu-miR-339-5p, mmu-miR-10b-5p, mmu-miR-1195
